female germ-line sex determination
Drosophila melanogaster, Gene Ontology annotations

The determination of sex and sexual phenotype in a female organism's germ line.

Identifier: GO:0019099
Synonyms: sex determination, female germ-line determination
Parent terms: is a primary sex determination, germ-line; is a germ-line sex determination; is a female sex determination
Aspect: biological process
Evidence codes: IMP mutant phenotype; NAS non-traceable author statement

Genes annotated directly (6):
- CG14545 (uncharacterized protein): involved in, IMP PMID:40215271
- CG17202 (uncharacterized protein): involved in, IMP PMID:40215271
- fl(2)d (female lethal d): involved in, NAS PMID:8970731
- otu (ovarian tumor): involved in, IMP PMID:40215271; NAS PMID:8970731
- snf (sans fille): involved in, NAS PMID:8970731
- Sxl (Sex lethal): involved in, IMP PMID:35385723
